Organism: Mus musculus
Source: MSigDB 2026.2.Mm, GO molecular function

Members (8):
Fen1, Dna2, Slx1b, Gen1, Fan1, Mus81, Exo1, Mgme1

Set: GOMF_FLAP_ENDONUCLEASE_ACTIVITY
flap endonuclease activity
Exact source: GO:0048256
